Relations of Homo sapiens DNM2 in curated interaction databases, through Pathway Commons

DNM2 interacts with AAMDC (IntAct) [PMID 32814053]; ABHD17C (IntAct) [PMID 32814053]; ABI1 (BIND) [PMID 15696170]; ABL1 (IntAct) [PMID 17474147]; ACTA1 (BioGRID) [PMID 33961781]; ACTB (IntAct) [PMID 19116150]; AGO2 (BioGRID) [PMID 25681748]; AGR2 (BioGRID) [PMID 30575818]; AHI1 (IntAct/BioGRID) [PMID 22623184]; AMIGO1 (BioGRID) [PMID 33961781]; AMPH (IntAct/BioGRID/HPRD) [PMID 10542231, 15834155, 16696976]; ANAPC2 (BioGRID) [PMID 34079125]; ANKRD55 (BioGRID) [PMID 31620119]; AOC1 (HPRD) [PMID 12419186]; AP2A1 (HPRD) [PMID 16696976]; APP (BioGRID) [PMID 21244100, 21832049]; APPL1 (IntAct/BioGRID) [PMID 23414517]; ARFGAP3 (IntAct) [PMID 32814053]; ARHGEF1 (BioGRID) [PMID 35831314]; ARHGEF2 (BioGRID) [PMID 35831314]; ARNT (BioGRID) [PMID 27684187]; ARNT2 (IntAct) [PMID 32814053]; ARX (IntAct/BioGRID) [PMID 21653829]; ASB6 (IntAct) [PMID 32814053]; ASCL4 (BioGRID) [PMID 33961781].
DNM2 interacts with ASIC4 (IntAct) [PMID 32814053]; ATF7IP (BIND/HPRD) [PMID 15231748]; ATG16L1 (BioGRID) [PMID 30196744]; ATG9A (IntAct) [PMID 24603492]; ATL1 (IntAct) [PMID 32814053]; ATP5IF1 (IntAct) [PMID 32814053]; ATXN3 (IntAct/BioGRID) [PMID 21900206, 32814053]; BAG3 (IntAct/BioGRID) [PMID 32296183]; BAIAP2 (IntAct) [PMID 32814053]; BAP1 (BioGRID) [PMID 35446349]; BIN1 (BioGRID/HPRD) [PMID 15483625, 25350771]; BOK (IntAct) [PMID 32814053]; BRD4 (BioGRID) [PMID 31239290]; BRK1 (IntAct) [PMID 32814053]; BSG (BioGRID) [PMID 33961781]; BUB3 (IntAct/BioGRID) [PMID 26496610]; C18orf21 (BioGRID) [PMID 33961781]; C9orf78 (BioGRID) [PMID 35241646]; CAPZA1 (BioGRID) [PMID 35831314]; CAPZB (BioGRID) [PMID 35831314]; CBL (DIP) [PMID 19523899]; CBX1 (IntAct) [PMID 32814053]; CCDC90B (IntAct/BioGRID) [PMID 21900206]; CCR1 (BioGRID) [PMID 33961781]; CCR5 (HPRD) [PMID 10477567].
DNM2 interacts with CCT7 (IntAct/BioGRID) [PMID 21900206]; CD274 (BioGRID) [PMID 32941674]; CD2AP (DIP/BioGRID) [PMID 12672817, 19523899]; CD70 (BioGRID) [PMID 33961781]; CDC5L (IntAct/BioGRID) [PMID 20467437]; CDK1 (HPRD) [PMID 7590285]; CDK9 (BioGRID) [PMID 27684187]; CDKAL1 (BioGRID) [PMID 33961781]; CEP43 (IntAct/BioGRID) [PMID 26638075]; CEP55 (IntAct) [PMID 32814053]; CFTR (IntAct/BioGRID) [PMID 26618866, 36012204]; CHMP6 (IntAct) [PMID 32814053]; CISH (IntAct) [PMID 32814053]; CLEC16A (BioGRID) [PMID 36538041]; CLEC2B (IntAct) [PMID 32814053]; CLEC4D (BioGRID) [PMID 34709727]; CLPP (IntAct) [PMID 32814053]; CLTC (BioGRID) [PMID 35831314]; CNTRL (IntAct/BioGRID) [PMID 26638075]; CRK (IntAct) [PMID 17474147]; CRKL (BIND) [PMID 15696170]; CSF2 (IntAct) [PMID 32814053]; CTTN (BIND/IntAct/BioGRID/HPRD) [PMID 12419186, 15696170, 16636290]; DAZ3 (IntAct) [PMID 32814053]; DCLRE1B (IntAct) [PMID 32814053].
DNM2 interacts with DCTN1 (IntAct/BioGRID) [PMID 26638075]; DDRGK1 (BioGRID) [PMID 32807901]; DDX20 (IntAct) [PMID 32814053]; DDX39B (IntAct/BioGRID/HPRD) [PMID 16169070]; DELE1 (IntAct) [PMID 32814053]; DISC1 (IntAct) [PMID 31413325]; DNAJB6 (BioGRID) [PMID 33961781]; DNALI1 (IntAct/BioGRID) [PMID 27173435]; DNM1 (IntAct/BioGRID) [PMID 21900206, 33961781, 35271311, 35831314]; DNM3 (IntAct/BioGRID) [PMID 26186194, 28514442, 33961781, 35271311]; DNMBP (IntAct/BioGRID) [PMID 32203420, 33961781]; DNTTIP1 (IntAct) [PMID 32814053]; DOCK7 (BioGRID) [PMID 35831314]; DRD2 (BioGRID) [PMID 14709338]; DYNC1I1 (IntAct/BioGRID) [PMID 21900206]; DYNLL1 (HPRD) [PMID 14760703]; EFNA4 (BioGRID) [PMID 33961781]; EFNB1 (BioGRID) [PMID 33961781]; EGFR (BioGRID) [PMID 24797263, 25754235]; EGLN3 (BioGRID) [PMID 26972000]; EHD1 (BioGRID) [PMID 35831314]; EIF3L (IntAct/HPRD) [PMID 16169070]; EP300 (BioGRID) [PMID 33742100]; EPS15 (BioGRID/HPRD) [PMID 11483962]; ERBB2 (IntAct) [PMID 16314522].
DNM2 interacts with ESR2 (BioGRID) [PMID 29509190]; EVL (IntAct) [PMID 32814053]; EYA3 (IntAct) [PMID 32814053]; FAM111B (IntAct) [PMID 32814053]; FBF1 (IntAct/BioGRID) [PMID 26638075]; FBXL4 (IntAct) [PMID 32814053]; FBXO32 (BioGRID) [PMID 33462405]; FBXO42 (IntAct) [PMID 32814053]; FBXO6 (BioGRID) [PMID 22268729]; FBXW7 (BioGRID) [PMID 33658012]; FCHSD1 (BioGRID) [PMID 19041431]; FCN3 (BioGRID) [PMID 33961781]; FER (BioGRID) [PMID 9722593]; FEZ2 (IntAct) [PMID 32814053]; FGFR1 (IntAct/BioGRID) [PMID 35384245, 36736316]; FGFR2 (BioGRID) [PMID 36736316]; FGFR3 (BioGRID) [PMID 36736316]; FGFR4 (BioGRID) [PMID 36736316]; FKBP15 (BioGRID) [PMID 35831314]; FLAD1 (IntAct/BioGRID) [PMID 32296183]; FLT1 (IntAct/BioGRID) [PMID 35384245]; FN1 (BioGRID) [PMID 19738201]; FNBP1 (IntAct/BioGRID) [PMID 15252009, 16418535]; FNBP1L (BioGRID) [PMID 16418535]; FOXA2 (IntAct) [PMID 32814053].
DNM2 interacts with FOXR1 (IntAct) [PMID 32814053]; FSCN1 (BioGRID) [PMID 31298480]; FTL (IntAct) [PMID 32814053]; FXR1 (IntAct/BioGRID) [PMID 21653829]; FXR2 (IntAct/BioGRID) [PMID 21653829]; FYN (IntAct) [PMID 32814053]; FZD4 (IntAct) [PMID 32814053]; GBE1 (BioGRID) [PMID 26344197]; GDF9 (IntAct/BioGRID) [PMID 21900206]; GGA1 (BioGRID) [PMID 26344197]; GMPPB (BioGRID) [PMID 35831314]; GOLGA2 (IntAct/BioGRID) [PMID 27107012]; GOLPH3L (IntAct) [PMID 32814053]; GPR45 (BioGRID) [PMID 33961781]; GRAP (IntAct) [PMID 32814053]; GRAP2 (BIND/IntAct/BioGRID) [PMID 15696170, 27107012]; GRB2 (BIND/IntAct/BioGRID/HPRD) [PMID 11746524, 15696170, 15834155, 16696976, 19380743, 21706016 and 5 more]; GTF2E2 (BioGRID) [PMID 17643375]; GYPA (BioGRID) [PMID 33961781]; GYPB (IntAct/BioGRID) [PMID 28514442, 33961781]; H1-10 (BioGRID) [PMID 35271311]; H2AC18 (BioGRID) [PMID 35271311]; H2AC19 (BioGRID) [PMID 35271311]; H2AC4 (BioGRID) [PMID 27248496]; H2AC8 (BioGRID) [PMID 27248496].
DNM2 interacts with H2AZ1 (IntAct) [PMID 32814053]; H2BC5 (BioGRID) [PMID 35271311]; H3C1 (IntAct) [PMID 32814053]; H3C10 (IntAct) [PMID 32814053]; H3C11 (IntAct) [PMID 32814053]; H3C12 (IntAct) [PMID 32814053]; H3C2 (IntAct) [PMID 32814053]; H3C3 (IntAct) [PMID 32814053]; H3C4 (IntAct) [PMID 32814053]; H3C6 (IntAct) [PMID 32814053]; H3C7 (IntAct) [PMID 32814053]; H3C8 (IntAct) [PMID 32814053]; H4C1 (BioGRID) [PMID 27248496]; H4C11 (BioGRID) [PMID 27248496]; H4C12 (BioGRID) [PMID 27248496]; H4C13 (BioGRID) [PMID 27248496]; H4C14 (BioGRID) [PMID 27248496]; H4C15 (BioGRID) [PMID 27248496]; H4C16 (BioGRID) [PMID 27248496]; H4C2 (BioGRID) [PMID 27248496]; H4C3 (BioGRID) [PMID 27248496]; H4C4 (BioGRID) [PMID 27248496]; H4C5 (BioGRID) [PMID 27248496]; H4C6 (BioGRID) [PMID 27248496]; H4C8 (BioGRID) [PMID 27248496].
DNM2 interacts with H4C9 (BioGRID) [PMID 27248496]; HCK (IntAct/HPRD) [PMID 12029088]; HCST (BioGRID) [PMID 33961781]; HK3 (IntAct) [PMID 32814053]; HMCES (BioGRID) [PMID 35831314]; HMGB1 (IntAct/BioGRID) [PMID 21900206]; HNRNPD (IntAct/BioGRID) [PMID 26496610]; HNRNPLL (IntAct) [PMID 32814053]; HOXC4 (IntAct) [PMID 32814053]; HRAS (IntAct/BioGRID) [PMID 34591612]; HSPA8 (BioGRID) [PMID 27684187]; HTR6 (BioGRID) [PMID 23027611]; HTT (IntAct) [PMID 17500595, 32814053]; IGSF8 (BioGRID) [PMID 33961781]; IKBIP (BioGRID) [PMID 33961781]; IQSEC1 (IntAct) [PMID 32814053]; IQUB (IntAct) [PMID 32814053]; ITGA4 (BioGRID) [PMID 22623428]; ITSN1 (IntAct/BioGRID/HPRD) [PMID 15834155, 16696976, 21900206]; ITSN2 (BioGRID) [PMID 22558309, 32203420]; KAT5 (IntAct) [PMID 32814053]; KCNN3 (BioGRID) [PMID 22952906]; KDR (BioGRID/HPRD) [PMID 16049137]; KLRC1 (BioGRID) [PMID 33961781]; KPNB1 (IntAct) [PMID 16314522].
DNM2 interacts with KRTAP13-3 (IntAct) [PMID 32814053]; KRTAP19-1 (IntAct) [PMID 32814053]; KRTAP19-5 (IntAct) [PMID 32814053]; KRTAP19-7 (IntAct) [PMID 32814053]; KRTAP8-1 (IntAct) [PMID 32814053]; LASP1 (IntAct) [PMID 22665060]; LCK (BIND/BioGRID) [PMID 15696170, 34079125]; LCP2 (IntAct/DIP) [PMID 19523899]; LGALS9C (IntAct) [PMID 32814053]; LRRK2 (IntAct) [PMID 31046837]; LYN (IntAct) [PMID 16556602, 32814053]; LYPD6 (IntAct/BioGRID) [PMID 26186194, 28514442, 33961781]; MAD2L2 (IntAct) [PMID 32814053]; MALT1 (IntAct) [PMID 32814053]; MAN1B1 (IntAct/BioGRID) [PMID 21900206]; MANEA (BioGRID) [PMID 16696976]; MAP3K5 (IntAct) [PMID 32814053]; MAPK11 (IntAct) [PMID 32814053]; MAPT (IntAct) [PMID 32812023, 35063084]; MAVS (BioGRID) [PMID 33961781]; MBNL1 (BioGRID) [PMID 33961781]; MCC (IntAct) [PMID 17353931]; MCCC2 (BioGRID) [PMID 35831314]; MED19 (IntAct) [PMID 15175163]; MED29 (IntAct) [PMID 15175163].
DNM2 interacts with MEPCE (BioGRID) [PMID 17643375]; MGARP (IntAct) [PMID 32814053]; MND1 (BioGRID) [PMID 33961781]; MNDA (IntAct) [PMID 32814053]; MPHOSPH6 (BIND/IntAct/HPRD) [PMID 15231747]; MRFAP1 (IntAct) [PMID 32814053]; MRPS18C (BioGRID) [PMID 33961781]; MSH5 (IntAct) [PMID 32814053]; MTCH2 (BioGRID) [PMID 27684187]; MYC (IntAct) [PMID 17353931]; MYO1E (IntAct) [PMID 17257598]; NAA40 (BioGRID) [PMID 33916271]; NAP1L3 (IntAct) [PMID 32814053]; NCK1 (BIND) [PMID 15696170]; NCOR1 (BIND) [PMID 15895076]; NEBL (IntAct) [PMID 32814053]; NEDD4 (BioGRID) [PMID 35831314]; NME1 (IntAct/DIP) [PMID 24970086]; NME2 (IntAct/DIP) [PMID 24970086]; NPHP1 (IntAct/BioGRID) [PMID 26638075]; NR0B2 (IntAct) [PMID 32814053]; NR2C2 (BioGRID) [PMID 30463901]; NR3C1 (BioGRID) [PMID 31182584]; NTAQ1 (IntAct/BioGRID) [PMID 27107012]; NTRK1 (BioGRID) [PMID 25921289].
DNM2 interacts with NUFIP2 (BioGRID) [PMID 35831314]; NXT2 (IntAct) [PMID 32814053]; OCLN (IntAct) [PMID 32814053]; OFD1 (IntAct/BioGRID) [PMID 26638075]; OPTN (IntAct/BioGRID) [PMID 32814053, 33545068]; OTUB1 (IntAct) [PMID 32814053]; P4HA2 (IntAct) [PMID 32814053]; PACSIN1 (BioGRID) [PMID 19041431]; PACSIN2 (IntAct/BioGRID) [PMID 16551695, 19041431]; PACSIN3 (BioGRID) [PMID 19041431]; PAK4 (IntAct) [PMID 29100370]; PALS2 (BioGRID/HPRD) [PMID 15231747]; PARK7 (IntAct) [PMID 32814053]; PARP1 (BioGRID) [PMID 35271311]; PCDHGB2 (BioGRID) [PMID 33961781]; PCNT (IntAct) [PMID 35914814]; PDE6G (BioGRID/HPRD) [PMID 11502744, 12624098]; PDGFRA (BioGRID) [PMID 21996738]; PDZK1IP1 (IntAct) [PMID 32814053]; PEF1 (IntAct) [PMID 16169070]; PEX14 (IntAct/BioGRID) [PMID 21525035]; PFN1 (HPRD) [PMID 12419186]; PHB1 (BioGRID) [PMID 27025967]; PHOX2A (IntAct) [PMID 32814053]; PICALM (BioGRID) [PMID 22939629].
DNM2 interacts with PIK3R1 (BIND/IntAct/BioGRID) [PMID 15696170, 21996738, 32814053]; PIP (IntAct) [PMID 32814053]; PIWIL1 (IntAct) [PMID 32814053]; PLEKHA4 (BioGRID) [PMID 31091453]; PLK1 (IntAct/BioGRID) [PMID 26496610]; PLOD1 (BioGRID) [PMID 35831314]; PML (IntAct/BioGRID) [PMID 26496610]; POLR2C (BioGRID) [PMID 34079125]; POLR3K (BioGRID) [PMID 33961781]; PPIB (IntAct/HPRD) [PMID 16169070]; PRDM1 (IntAct) [PMID 32814053]; PRKAA2 (IntAct/BioGRID) [PMID 32296183]; PRKAB1 (IntAct) [PMID 17353931]; PRKN (BioGRID) [PMID 35256949, 35509820]; PSTPIP1 (BioGRID) [PMID 16418535, 19041431]; PTK2 (BIND/BioGRID/HPRD) [PMID 15895076, 21411625]; PTPN11 (BioGRID) [PMID 21996738]; PTPN13 (BioGRID) [PMID 26344197]; PTPN23 (DIP) [PMID 19523899]; PYGM (IntAct/BioGRID) [PMID 23414517]; QARS1 (IntAct/BioGRID) [PMID 32296183]; RAB35 (IntAct) [PMID 32814053]; RAB38 (IntAct) [PMID 32814053]; RAB3IP (IntAct) [PMID 32814053]; RAB7A (IntAct) [PMID 20711168].
DNM2 interacts with RASSF1 (IntAct) [PMID 32814053]; RBM3 (BioGRID) [PMID 26472337]; RBMS1 (BioGRID) [PMID 22939629]; REXO4 (IntAct) [PMID 32814053]; RHOA (BioGRID) [PMID 31871319]; RHOU (BioGRID) [PMID 26598620]; RNF183 (IntAct) [PMID 32814053]; RNF43 (BioGRID) [PMID 35676246]; RNF8 (IntAct/BioGRID) [PMID 32296183]; RPAP2 (BioGRID) [PMID 17643375]; RPE (BioGRID) [PMID 26344197]; RPGR (IntAct/BioGRID) [PMID 26638075]; RPS2 (IntAct/BioGRID) [PMID 21900206]; RTCB (BioGRID) [PMID 26344197]; RUVBL2 (BioGRID) [PMID 17643375]; RWDD2B (IntAct/BioGRID) [PMID 21900206]; SCAPER (IntAct) [PMID 32814053]; SCN2B (IntAct/BioGRID) [PMID 26186194, 28514442, 33961781]; SDCBP (IntAct/BioGRID) [PMID 32296183]; SEC23A (IntAct/BioGRID) [PMID 32296183]; SERBP1 (BioGRID) [PMID 33961781]; SGCA (BioGRID) [PMID 33961781]; SGSM1 (IntAct) [PMID 32814053]; SH3BP4 (IntAct/BioGRID) [PMID 16325581, 33761321]; SH3D19 (BioGRID) [PMID 33961781].
DNM2 interacts with SH3GL1 (IntAct) [PMID 10542231]; SH3GL2 (BIND/IntAct/BioGRID) [PMID 14737190, 15834155, 16696976, 17257598]; SH3GL3 (IntAct) [PMID 25471590]; SH3GLB1 (HPRD) [PMID 12456676]; SH3KBP1 (IntAct/BioGRID) [PMID 19531213, 20711168, 26344197]; SH3RF1 (BioGRID) [PMID 32296183]; SHANK1 (BioGRID/HPRD) [PMID 11583995]; SHANK2 (BioGRID/HPRD) [PMID 11583995]; SHANK3 (IntAct/BioGRID) [PMID 21653829]; SHC1 (IntAct/BioGRID) [PMID 19380743]; SIRT7 (BioGRID) [PMID 22586326]; SLC30A5 (BioGRID) [PMID 22939629]; SLC52A3 (IntAct) [PMID 32814053]; SMARCA2 (IntAct/BioGRID) [PMID 21653829]; SMARCB1 (IntAct/BioGRID) [PMID 32814053, 35271311]; SMC1A (BioGRID) [PMID 31010829]; SMC2 (BioGRID) [PMID 35271311]; SMN1 (IntAct) [PMID 32814053]; SMN2 (IntAct) [PMID 32814053]; SNAPIN (IntAct/BioGRID) [PMID 23414517]; SNW1 (IntAct/BioGRID) [PMID 20467437]; SNX18 (BioGRID) [PMID 26923255]; SNX2 (IntAct) [PMID 32814053]; SNX33 (IntAct/BioGRID) [PMID 18353773, 32814053, 33961781]; SNX9 (IntAct/BioGRID/HPRD) [PMID 12952949, 15299020, 15703209, 18388313, 27107012, 28514442 and 2 more].
DNM2 interacts with SORBS1 (IntAct) [PMID 19116150]; SPATA12 (IntAct) [PMID 32814053]; SPRED2 (IntAct) [PMID 32814053]; SPRTN (BioGRID) [PMID 33567341]; SPRY2 (IntAct/BioGRID) [PMID 21900206]; SRC (IntAct/BioGRID/HPRD) [PMID 15834155, 19056863, 21411625]; SSUH2 (BioGRID) [PMID 33961781]; STAG2 (BioGRID) [PMID 31010829]; STAU1 (BioGRID) [PMID 23125841]; STIP1 (BioGRID) [PMID 33239621]; STX11 (IntAct) [PMID 32814053]; STX19 (IntAct) [PMID 32814053]; SYT6 (BioGRID) [PMID 33961781]; TAGLN2 (IntAct) [PMID 32814053]; TBC1D15 (IntAct/BioGRID) [PMID 28514442, 33961781]; TBC1D5 (IntAct) [PMID 24603492]; TCTN1 (IntAct/BioGRID) [PMID 26638075]; TDP2 (IntAct) [PMID 32814053]; TEAD1 (IntAct) [PMID 32814053]; TEF (IntAct) [PMID 32814053]; TES (BioGRID) [PMID 28378594]; TFF2 (IntAct) [PMID 32814053]; TGM2 (IntAct) [PMID 32814053]; TIAM2 (IntAct/BioGRID) [PMID 21900206]; TIGD5 (IntAct) [PMID 32814053].
DNM2 interacts with TMEM9 (BioGRID) [PMID 33961781]; TMEM9B (IntAct/BioGRID) [PMID 28514442, 33961781]; TMPRSS2 (BioGRID) [PMID 34709727]; TP53 (BioGRID) [PMID 32807901]; TP53BP1 (IntAct) [PMID 32814053]; TRAF4 (IntAct/BioGRID) [PMID 32296183, 32814053]; TRIM25 (BioGRID) [PMID 29117863]; TRIM67 (BioGRID) [PMID 36215168]; TRIP10 (BioGRID) [PMID 16418535, 19041431]; TRNAU1AP (IntAct) [PMID 32814053]; TTC23 (IntAct) [PMID 32814053]; TXN (IntAct) [PMID 32814053]; TYK2 (IntAct/BioGRID) [PMID 21900206]; TYROBP (BioGRID) [PMID 33961781]; UBASH3A (IntAct/BioGRID) [PMID 32296183]; UBE2L6 (BioGRID) [PMID 27684187]; USP8 (DIP) [PMID 19523899]; VAV1 (BIND/HPRD) [PMID 15696170]; VCAM1 (IntAct/BioGRID) [PMID 19738201, 22623428]; VCP (BioGRID) [PMID 29540532, 35562734]; VIRMA (BioGRID) [PMID 29507755]; VPS33A (BioGRID) [PMID 29778605]; VSX2 (IntAct) [PMID 32814053]; WARS1 (BioGRID) [PMID 35831314]; WASHC2A (BioGRID) [PMID 35831314].
DNM2 interacts with WBP4 (IntAct/BioGRID) [PMID 16055720]; WDR5 (BioGRID) [PMID 33022573]; WDR76 (BioGRID) [PMID 27248496, 31353912]; WIPI2 (BioGRID) [PMID 20562859]; WWP2 (IntAct) [PMID 32814053]; XIAP (IntAct/BioGRID) [PMID 27107012]; XRCC6 (IntAct/BioGRID) [PMID 26496610]; YBX1 (IntAct) [PMID 23986595]; ZBBX (IntAct/BioGRID) [PMID 28514442, 33961781]; ZBTB16 (IntAct/BioGRID) [PMID 21900206]; ZBTB38 (IntAct) [PMID 32814053]; ZBTB7A (BioGRID) [PMID 26446488]; ZDHHC17 (IntAct) [PMID 32814053]; ZER1 (BioGRID) [PMID 33961781]; ZFAND6 (IntAct/HPRD) [PMID 16169070]; ZNF366 (IntAct) [PMID 32814053]; ZNF638 (IntAct) [PMID 32814053]; ZNF697 (IntAct) [PMID 32814053]; ZNG1C (IntAct) [PMID 32814053]; ZNRD2 (BioGRID) [PMID 33961781]; ZRANB1 (BioGRID) [PMID 35944360].
DNM2 is in a complex with AP3B1 (CORUM) [PMID 23676666]; ARHGEF1 (CORUM) [PMID 23676666]; ARHGEF2 (CORUM) [PMID 23676666]; CAPZA1 (CORUM) [PMID 23676666]; CAPZB (CORUM) [PMID 23676666]; CLTC (CORUM) [PMID 23676666]; DOCK7 (CORUM) [PMID 23676666]; FKBP15 (CORUM) [PMID 23676666]; NEDD4 (CORUM) [PMID 23676666]; PI4K2A (CORUM) [PMID 23676666]; WASHC2A (CORUM) [PMID 23676666]; WASHC4 (CORUM) [PMID 23676666]; WASHC5 (CORUM) [PMID 23676666].